Transcription factor: Rad21 (RAD21 cohesin complex component) (part 4 of 5)
Species: Mus musculus
Database: TFLink, small- and large-scale evidence

Targets, continued:
Pafah1b1, Pafah1b2, Pafah1b3, Pafah2, Pag1, Pagr1a, Pagr1b, Pah, Paics, Paip1, Paip2, Paip2b, Pak1, Pak1ip1, Pak2, Pak3, Pak4, Pak5, Pak6, Pakap, Palb2, Pald1, Palld, Palm, Palm3,
Palmd, Pals1, Pals2, Pam, Pam16, Pamr1, Pan2, Pan3, Pank1, Pank2, Pank3, Pank4, Panx1, Panx2, Paox, Papln, Papola, Papolb, Papolg, Pappa, Pappa2, Papss1, Papss2, Paqr3, Paqr4,
Paqr5, Paqr6, Paqr7, Paqr8, Paqr9, Pard3, Pard3b, Pard6a, Pard6b, Pard6g, Parg, Park7, Parl, Parm1, Parn, Parp10, Parp11, Parp12, Parp14, Parp16, Parp2, Parp3, Parp4, Parp6, Parp8,
Parp9, Parpbp, Pars2, Parva, Parvb, Parvg, Pask, Pate14, Pate2, Patj, Patl1, Patl2, Patz1, Pawr, Pax1, Pax2, Pax3, Pax5, Pax6, Pax7, Pax8, Pax9, Paxbp1, Paxip1, Paxx,
Pbdc1, Pbk, Pbld1, Pbld2, Pbrm1, Pbx1, Pbx2, Pbx3, Pbx4, Pbxip1, Pcbd1, Pcbd2, Pcbp1, Pcbp2, Pcbp3, Pcbp4, Pcca, Pccb, Pcdh1, Pcdh10, Pcdh11x, Pcdh15, Pcdh17, Pcdh18, Pcdh19,
Pcdh7, Pcdh8, Pcdh9, Pcdha1, Pcdha10, Pcdha11, Pcdha12, Pcdha2, Pcdha3, Pcdha4, Pcdha5, Pcdha6, Pcdha7, Pcdha8, Pcdha9, Pcdhac1, Pcdhb1, Pcdhb10, Pcdhb11, Pcdhb12, Pcdhb13, Pcdhb14, Pcdhb15, Pcdhb16, Pcdhb18,
Pcdhb19, Pcdhb2, Pcdhb20, Pcdhb21, Pcdhb22, Pcdhb3, Pcdhb4, Pcdhb5, Pcdhb6, Pcdhb7, Pcdhb8, Pcdhb9, Pcdhga1, Pcdhga10, Pcdhga11, Pcdhga2, Pcdhga3, Pcdhga4, Pcdhga5, Pcdhga6, Pcdhga7, Pcdhga8, Pcdhga9, Pcdhgb1, Pcdhgb2,
Pcdhgb4, Pcdhgb5, Pcdhgb6, Pcdhgb7, Pcdhgc3, Pcdhgc4, Pcdhgc5, Pced1a, Pced1b, Pcf11, Pcgf1, Pcgf2, Pcgf3, Pcgf5, Pcgf6, Pcid2, Pcif1, Pck1, Pck2, Pclaf, Pclo, Pcm1, Pcmt1, Pcmtd1, Pcmtd2,
Pcna, Pcnp, Pcnt, Pcnx1, Pcnx2, Pcnx3, Pcnx4, Pcolce, Pcolce2, Pcp4, Pcp4l1, Pcsk2, Pcsk4, Pcsk5, Pcsk6, Pcsk7, Pcsk9, Pctp, Pcx, Pcyox1, Pcyox1l, Pcyt1a, Pcyt1b, Pcyt2, Pdap1,
Pdcd1, Pdcd10, Pdcd11, Pdcd1lg2, Pdcd2, Pdcd2l, Pdcd4, Pdcd5, Pdcd6, Pdcd6ip, Pdcd7, Pdcl, Pdcl2, Pdcl3, Pde10a, Pde11a, Pde12, Pde1a, Pde1b, Pde1c, Pde3a, Pde3b, Pde4a, Pde4b, Pde4c,
Pde4d, Pde4dip, Pde5a, Pde6a, Pde6b, Pde6d, Pde6g, Pde7a, Pde7b, Pde8a, Pde8b, Pde9a, Pdf, Pdgfa, Pdgfb, Pdgfc, Pdgfd, Pdgfra, Pdgfrb, Pdgfrl, Pdha1, Pdhb, Pdhx, Pdia3, Pdia4,
Pdia5, Pdia6, Pdik1l, Pdk1, Pdk2, Pdk3, Pdk4, Pdlim1, Pdlim2, Pdlim3, Pdlim4, Pdlim5, Pdlim7, Pdp1, Pdp2, Pdpk1, Pdpn, Pdpr, Pdrg1, Pds5a, Pds5b, Pdss1, Pdss2, Pdx1, Pdxdc1,
Pdxk, Pdxp, Pdyn, Pdzd11, Pdzd2, Pdzd4, Pdzd7, Pdzd8, Pdzd9, Pdzk1, Pdzk1ip1, Pdzph1, Pdzrn3, Pdzrn4, Pea15a, Peak1, Pear1, Pebp1, Pebp4, Pecam1, Pecr, Peds1, Pef1, Peg10, Peg12,
Peg3, Peli1, Peli2, Peli3, Pelo, Pelp1, Pemt, Penk, Pepd, Pepf, Per1, Per2, Per3, Perm1, Perp, Pes1, Pet100, Pet117, Pex1, Pex10, Pex11a, Pex11b, Pex11g, Pex12, Pex13,
Pex14, Pex16, Pex19, Pex26, Pex3, Pex5, Pex5l, Pex6, Pf4, Pfas, Pfdn1, Pfdn2, Pfdn4, Pfdn5, Pfdn6, Pfkfb1, Pfkfb2, Pfkfb3, Pfkfb4, Pfkl, Pfkm, Pfkp, Pfn1, Pfn2, Pfn3,
Pfn4, Pfpl, Pgam1, Pgam2, Pgam5, Pgap1, Pgap2, Pgap3, Pgap4, Pgap6, Pgbd1, Pgbd5, Pgd, Pgf, Pgghg, Pggt1b, Pgk1, Pgls, Pglyrp1, Pglyrp2, Pgm1, Pgm2, Pgm2l1, Pgm3, Pgm5,
Pgp, Pgpep1, Pgpep1l, Pgrmc1, Pgrmc2, Pgs1, Phactr1, Phactr2, Phactr3, Phactr4, Phax, Phb1, Phb2, Phc2, Phc3, Pheta1, Pheta2, Phf1, Phf10, Phf11, Phf11a, Phf11b, Phf11c, Phf12, Phf13,
Phf14, Phf19, Phf2, Phf20, Phf20l1, Phf21a, Phf21b, Phf23, Phf24, Phf3, Phf5a, Phf6, Phf7, Phf8, Phgdh, Phgr1, Phip, Phka1, Phka2, Phkb, Phkg1, Phkg2, Phlda1, Phlda2, Phlda3,
Phldb1, Phldb2, Phldb3, Phlpp1, Phlpp2, Phospho1, Phospho2, Phox2a, Phox2b, Phpt1, Phrf1, Phtf1, Phtf2, Phxr2, Phxr4, Phyh, Phyhd1, Phyhip, Phyhipl, Phykpl, Pi16, Pi4k2a, Pi4k2b, Pi4ka, Pi4kb,
Pianp, Pias1, Pias2, Pias3, Pias4, Pibf1, Picalm, Pick1, Pid1, Pidd1, Pierce2, Piezo1, Piezo2, Pif1, Piga, Pigb, Pigc, Pigf, Pigg, Pigh, Pigk, Pigl, Pigm, Pign, Pigo,
Pigp, Pigq, Pigr, Pigs, Pigt, Pigu, Pigv, Pigw, Pigx, Pigyl, Pigz, Pih1d1, Pih1d2, Pik3ap1, Pik3c2a, Pik3c2b, Pik3c2g, Pik3c3, Pik3ca, Pik3cb, Pik3cd, Pik3cg, Pik3ip1, Pik3r1, Pik3r2,
Pik3r3, Pik3r4, Pik3r5, Pik3r6, Pikfyve, Pilra, Pilrb1, Pilrb2, Pim2, Pim3, Pimreg, Pin1, Pin4, Pink1, Pinlyp, Pinx1, Pip4k2a, Pip4k2b, Pip4k2c, Pip4p1, Pip4p2, Pip5k1a, Pip5k1b, Pip5k1c, Pip5kl1,
Pipox, Pir, Pira13, Pirb, Pirt, Pisd, Pithd1, Pitpna, Pitpnb, Pitpnc1, Pitpnm1, Pitpnm2, Pitpnm3, Pitrm1, Pitx1, Pitx2, Pitx3, Piwil1, Piwil4, Pja1, Pja2, Pjvk, Pkd1, Pkd1l1, Pkd1l2,
Pkd1l3, Pkd2, Pkd2l2, Pkdcc, Pkdrej, Pkhd1, Pkhd1l1, Pkia, Pkib, Pkig, Pklr, Pkm, Pkmyt1, Pkn1, Pkn2, Pkn3, Pknox1, Pknox2, Pkp1, Pkp2, Pkp3, Pkp4, Pla1a, Pla2g10, Pla2g12a,
Pla2g12b, Pla2g15, Pla2g1b, Pla2g2c, Pla2g2d, Pla2g2e, Pla2g4a, Pla2g4b, Pla2g4c, Pla2g4e, Pla2g4f, Pla2g5, Pla2g6, Pla2g7, Pla2r1, Plaa, Plaat1, Plaat3, Plaat5, Plac1, Plac8, Plac8l1, Plag1, Plagl1, Plagl2,
Plat, Plau, Plaur, Plbd1, Plbd2, Plcb1, Plcb2, Plcb3, Plcb4, Plcd1, Plcd3, Plcd4, Plce1, Plcg1, Plcg2, Plch1, Plch2, Plcl1, Plcl2, Plcxd1, Plcxd2, Pld1, Pld2, Pld3, Pld4,
Pld5, Pld6, Plec, Plek, Plek2, Plekha1, Plekha2, Plekha3, Plekha4, Plekha5, Plekha6, Plekha7, Plekha8, Plekhb1, Plekhb2, Plekhd1, Plekhf1, Plekhf2, Plekhg1, Plekhg2, Plekhg3, Plekhg4, Plekhg5, Plekhg6, Plekhh1,
Plekhh2, Plekhh3, Plekhj1, Plekhm1, Plekhm2, Plekhm3, Plekho1, Plekho2, Plekhs1, Plet1, Plg, Plgrkt, Plin1, Plin2, Plin3, Plin4, Plin5, Plk1, Plk2, Plk3, Plk4, Plk5, Pllp, Plod1, Plod2,
Plod3, Plp2, Plpbp, Plpp1, Plpp2, Plpp3, Plpp4, Plpp5, Plpp6, Plpp7, Plppr1, Plppr2, Plppr3, Plppr4, Plppr5, Plrg1, Pls1, Pls3, Plscr1, Plscr1l1, Plscr2, Plscr3, Plscr4, Plscr5, Pltp,
Plvap, Plxdc1, Plxdc2, Plxna1, Plxna2, Plxna3, Plxna4, Plxnb1, Plxnb2, Plxnb3, Plxnc1, Plxnd1, Pm20d1, Pm20d2, Pmaip1, Pmch, Pmel, Pmepa1, Pmf1, Pml, Pmm1, Pmm2, Pmp22, Pmpca, Pmpcb,
Pms1, Pms2, Pmvk, Pnck, Pnisr, Pnkd, Pnkp, Pnldc1, Pnma1, Pnma2, Pnma8b, Pnmt, Pnn, Pno1, Pnp, Pnp2, Pnpla1, Pnpla2, Pnpla3, Pnpla5, Pnpla6, Pnpla7, Pnpla8, Pnpo, Pnpt1,
Pnrc1, Pnrc2, Poc1a, Poc1b, Poc5, Podn, Podnl1, Podxl, Podxl2, Pofut1, Pofut2, Pofut4, Pogk, Poglut1, Poglut2, Poglut3, Pogz, Pola1, Pola2, Polb, Pold1, Pold2, Pold3, Pold4, Poldip2,
Poldip3, Pole, Pole2, Pole3, Pole4, Polg, Polg2, Polh, Poli, Polk, Poll, Polm, Poln, Polq, Polr1a, Polr1b, Polr1c, Polr1d, Polr1e, Polr1f, Polr1g, Polr1h, Polr1has, Polr2a, Polr2b,
Polr2c, Polr2d, Polr2e, Polr2f, Polr2g, Polr2h, Polr2i, Polr2j, Polr2k, Polr2l, Polr2m, Polr3a, Polr3b, Polr3c, Polr3d, Polr3e, Polr3f, Polr3g, Polr3gl, Polr3h, Polr3k, Polrmt, Pom121, Pom121l2, Pomc,
Pomgnt1, Pomk, Pomp, Pomt1, Pomt2, Pon1, Pon2, Pon3, Pop1, Pop4, Pop5, Pop7, Popdc1, Popdc2, Popdc3, Por, Porcn, Postn, Pot1a, Pot1b, Potefam1, Pou2af1, Pou2af3, Pou2f1, Pou2f2,
Pou3f1, Pou3f2, Pou3f3, Pou4f1, Pou4f2, Pou4f3, Pou5f1, Pou5f2, Pou6f1, Pou6f2, Pp2d1, Ppa1, Ppa2, Ppan, Ppara, Ppard, Ppargc1a, Ppargc1b, Ppat, Ppcdc, Ppcs, Ppdpf, Ppef2, Ppfia1, Ppfia2,
Ppfia3, Ppfia4, Ppfibp1, Ppfibp2, Pphln1, Ppia, Ppib, Ppic, Ppid, Ppie, Ppif, Ppig, Ppih, Ppil1, Ppil2, Ppil3, Ppil4, Ppil6, Ppip5k1, Ppip5k2, Ppl, Ppm1a, Ppm1b, Ppm1d, Ppm1e,
Ppm1f, Ppm1g, Ppm1h, Ppm1j, Ppm1k, Ppm1l, Ppm1m, Ppm1n, Ppme1, Ppox, Ppp1ca, Ppp1cb, Ppp1cc, Ppp1r10, Ppp1r11, Ppp1r12a, Ppp1r12b, Ppp1r12c, Ppp1r13b, Ppp1r13l, Ppp1r14a, Ppp1r14b, Ppp1r14c, Ppp1r15a, Ppp1r15b,
Ppp1r16a, Ppp1r16b, Ppp1r18, Ppp1r1a, Ppp1r1b, Ppp1r1c, Ppp1r2, Ppp1r21, Ppp1r26, Ppp1r27, Ppp1r35, Ppp1r36, Ppp1r36dn, Ppp1r37, Ppp1r3b, Ppp1r3c, Ppp1r3d, Ppp1r3e, Ppp1r3f, Ppp1r3g, Ppp1r42, Ppp1r7, Ppp1r8, Ppp1r9a, Ppp1r9b,
Ppp2ca, Ppp2cb, Ppp2r1a, Ppp2r1b, Ppp2r2a, Ppp2r2b, Ppp2r2c, Ppp2r2d, Ppp2r3a, Ppp2r3c, Ppp2r3d, Ppp2r5a, Ppp2r5b, Ppp2r5c, Ppp2r5d, Ppp2r5e, Ppp3ca, Ppp3cb, Ppp3cc, Ppp3r1, Ppp4c, Ppp4r1, Ppp4r2, Ppp4r3a, Ppp4r3b,
Ppp4r4, Ppp5c, Ppp6c, Ppp6r1, Ppp6r3, Pprc1, Ppt1, Ppt2, Pptc7, Ppwd1, Ppy, Pqbp1, Pradc1, Praf2, Prag1, Pram1, Pramel1, Pramel12, Pramel6, Prap1, Prc1, Prcc, Prcd, Prcp, Prdm1,
Prdm10, Prdm11, Prdm12, Prdm13, Prdm14, Prdm15, Prdm16, Prdm2, Prdm4, Prdm5, Prdm6, Prdm8, Prdm9, Prdx1, Prdx2, Prdx3, Prdx4, Prdx5, Prdx6, Preb, Prelid1, Prelid2, Prelid3a, Prelid3b, Prep,
Prepl, Prex1, Prex2, Prf1, Prg2, Prg3, Prg4, Prickle1, Prickle2, Prickle3, Prickle4, Prim1, Prim2, Prima1, Primpol, Prkaa1, Prkaa2, Prkab1, Prkab2, Prkaca, Prkacb, Prkag1, Prkag2, Prkag3, Prkar1a,
Prkar1b, Prkar2a, Prkar2b, Prkca, Prkcb, Prkcd, Prkce, Prkcg, Prkch, Prkci, Prkcq, Prkcsh, Prkcz, Prkd1, Prkd2, Prkd3, Prkdc, Prkg1, Prkg2, Prkn, Prkra, Prkrip1, Prkx, Prl2c3, Prl6a1,
Prl7d1, Prl8a1, Prlhr, Prlr, Prm2, Prmt2, Prmt3, Prmt5, Prmt6, Prmt7, Prmt8, Prmt9, Prn, Prnd, Prnp, Prob1, Proc, Proca1, Procr, Prodh, Prodh2, Prok2, Prokr1, Prokr2, Prom1,
Prom2, Prop1, Prorp, Prorsd1, Pros1, Proser1, Proser2, Proser3, Prox1, Prox2, Proz, Prpf18, Prpf19, Prpf3, Prpf31, Prpf38a, Prpf38b, Prpf39, Prpf4, Prpf40a, Prpf40b, Prpf4b, Prpf6, Prpf8, Prph2,
Prps1, Prps1l3, Prps2, Prpsap1, Prpsap2, Prr11, Prr12, Prr13, Prr14, Prr14l, Prr15, Prr15l, Prr16, Prr18, Prr19, Prr23a2, Prr23a3, Prr29, Prr3, Prr33, Prr36, Prr5, Prr5l, Prr7, Prrc1,
Prrc2a, Prrc2b, Prrc2c, Prrg1, Prrg2, Prrg3, Prrg4, Prrt1, Prrt1b, Prrt2, Prrt3, Prrt4, Prrx1, Prrx2, Prss12, Prss16, Prss1l, Prss23, Prss27, Prss30, Prss32, Prss35, Prss36, Prss38, Prss41,
Prss42, Prss43, Prss44, Prss45, Prss46, Prss48, Prss50, Prss53, Prss57, Prss58, Prss8, Prtg, Prtn3, Prune1, Prune2, Prx, Prxl2a, Prxl2b, Prxl2c, Psap, Psat1, Psca, Psd, Psd2, Psd3,
Psd4, Psen1, Psen2, Psenen, Psg16, Psg19, Psg29, Psip1, Pskh1, Psma1, Psma2, Psma3, Psma4, Psma5, Psma6, Psma7, Psma8, Psmb1, Psmb10, Psmb2, Psmb3, Psmb4, Psmb5, Psmb6, Psmb7,
Psmb8, Psmb9, Psmc1, Psmc2, Psmc3, Psmc3ip, Psmc4, Psmc5, Psmc6, Psmd1, Psmd10, Psmd11, Psmd12, Psmd13, Psmd14, Psmd2, Psmd3, Psmd4, Psmd5, Psmd6, Psmd7, Psmd8, Psmd9, Psme1, Psme2,
Psme3, Psme3ip1, Psme4, Psmf1, Psmg1, Psmg2, Psmg3, Psmg4, Psors1c2, Pspc1, Psph, Pspn, Psrc1, Pstk, Pstpip1, Pstpip2, Ptafr, Ptar1, Ptbp1, Ptbp2, Ptbp3, Ptcd1, Ptcd2, Ptcd3, Ptch1,
Ptch2, Ptchd1, Ptchd1as, Ptchd3, Ptchd4, Ptcra, Ptdss1, Ptdss2, Pten, Pter, Ptf1a, Ptgdr, Ptgdr2, Ptger1, Ptger2, Ptger3, Ptger4, Ptges, Ptges2, Ptges3, Ptges3l, Ptgfr, Ptgfrn, Ptgir, Ptgis,
Ptgr1, Ptgr2, Ptgr3, Ptgs1, Ptgs2, Pth1r, Pth2r, Pthlh, Ptk2, Ptk2b, Ptk6, Ptk7, Ptma, Ptms, Ptn, Ptov1, Ptp4a1, Ptp4a2, Ptp4a3, Ptpa, Ptpdc1, Ptpn1, Ptpn11, Ptpn12, Ptpn13,
Ptpn14, Ptpn18, Ptpn2, Ptpn20, Ptpn21, Ptpn22, Ptpn23, Ptpn3, Ptpn4, Ptpn5, Ptpn6, Ptpn7, Ptpn9, Ptpra, Ptprb, Ptprc, Ptprcap, Ptprd, Ptpre, Ptprf, Ptprg, Ptprj, Ptprk, Ptprm, Ptprn,
Ptprn2, Ptpro, Ptprq, Ptprr, Ptprs, Ptprt, Ptpru, Ptprz1, Ptrh1, Ptrh2, Ptrhd1, Pts, Pttg1, Pttg1ip, Pttg1ip2, Ptx3, Puf60, Pum1, Pum2, Pum3, Pura, Purb, Purg, Pus1, Pus10,
Pus3, Pus7, Pus7l, Pusl1, Pvalb, Pvr, Pwp1, Pwp2, Pwwp2a, Pwwp2b, Pwwp3a, Pwwp3b, Pxdc1, Pxdn, Pxk, Pxmp2, Pxmp4, Pxn, Pxt1, Pxylp1, Pycard, Pycr1, Pycr2, Pygb, Pygl,
Pygm, Pygo1, Pygo2, Pym1, Pyroxd1, Pyroxd2, Pyurf, Pzp2, Qars1, Qdpr, Qki, Qng1, Qpctl, Qprt, Qrfp, Qrfpr, Qrfprl, Qrich1, Qrich2, Qrsl1, Qser1, Qsox1, Qsox2, Qtgal, Qtman,
Qtrt1, Qtrt2, R3hcc1, R3hcc1l, R3hdm1, R3hdm2, R3hdm4, Rab10, Rab11a, Rab11b, Rab11fip1, Rab11fip2, Rab11fip3, Rab11fip4, Rab11fip5, Rab12, Rab13, Rab14, Rab15, Rab17, Rab18, Rab19, Rab1a, Rab1b, Rab20,
Rab21, Rab22a, Rab23, Rab24, Rab25, Rab26, Rab27a, Rab27b, Rab28, Rab29, Rab2a, Rab2b, Rab30, Rab31, Rab32, Rab33a, Rab33b, Rab34, Rab35, Rab36, Rab37, Rab38, Rab39a, Rab39b, Rab3a,
Rab3b, Rab3c, Rab3d, Rab3gap1, Rab3gap2, Rab3il1, Rab3ip, Rab40b, Rab40c, Rab42, Rab43, Rab44, Rab4a, Rab4b, Rab5a, Rab5b, Rab5c, Rab5if, Rab6a, Rab6b, Rab7, Rab7b, Rab8a, Rab8b, Rab9,
Rab9b, Rabac1, Rabep1, Rabep2, Rabepk, Rabgap1, Rabgap1l, Rabgef1, Rabggta, Rabggtb, Rabif, Rabl2, Rabl3, Rabl6, Rac1, Rac2, Rac3, Racgap1, Rack1, Rad1, Rad17, Rad18, Rad21, Rad23a, Rad23b,
Rad50, Rad51, Rad51ap1, Rad51ap2, Rad51b, Rad51c, Rad51d, Rad52, Rad54b, Rad54l, Rad54l2, Rad9a, Rad9b, Radil, Radx, Rae1, Raet1d, Raet1e, Raf1, Rag1, Rag2, Rai1, Rai14, Rai2, Rala,
Ralb, Ralbp1, Ralgapa1, Ralgapa2, Ralgapb, Ralgds, Ralgps1, Ralgps2, Raly, Ralyl, Ramac, Ramacl, Ramp1, Ramp2, Ramp3, Ran, Ranbp1, Ranbp10, Ranbp17, Ranbp2, Ranbp3, Ranbp3l, Ranbp6, Ranbp9, Rangap1,
Rangrf, Rap1a, Rap1b, Rap1gap, Rap1gap2, Rap1gds1, Rap2a, Rap2c, Rapgef1, Rapgef2, Rapgef3, Rapgef4, Rapgef5, Rapgef6, Rapgefl1, Raph1, Rapsn, Rara, Rarb, Rarg, Rarres1, Rarres2, Rars1, Rars2, Rasa1,
Rasa2, Rasa3, Rasa4, Rasal1, Rasal2, Rasal3, Rasd1, Rasd2, Rasef, Rasgef1a, Rasgef1b, Rasgef1c, Rasgrf1, Rasgrf2, Rasgrp1, Rasgrp2, Rasgrp3, Rasgrp4, Rasl10a, Rasl10b, Rasl11a, Rasl11b, Rasl2-9, Rassf1, Rassf10,
Rassf2, Rassf3, Rassf4, Rassf5, Rassf6, Rassf7, Rassf8, Rassf9, Raver1, Raver2, Rb1, Rb1cc1, Rbak, Rbbp4, Rbbp5, Rbbp6, Rbbp7, Rbbp8, Rbbp8nl, Rbbp9, Rbck1, Rbfa, Rbfox2, Rbfox3, Rbis,
Rbks, Rbl1, Rbl2, Rbm10, Rbm11, Rbm12, Rbm12b1, Rbm12b2, Rbm14, Rbm15, Rbm15b, Rbm17, Rbm18, Rbm19, Rbm20, Rbm22, Rbm24, Rbm25, Rbm26, Rbm27, Rbm28, Rbm3, Rbm33, Rbm34, Rbm38,
Rbm39, Rbm4, Rbm41, Rbm42, Rbm43, Rbm44, Rbm45, Rbm46, Rbm47, Rbm48, Rbm4b, Rbm5, Rbm6, Rbm7, Rbm8a, Rbms1, Rbms2, Rbms3, Rbmx, Rbmx2, Rbmxl1, Rbmxl2, Rbp2, Rbp4, Rbp7,
Rbpj, Rbpjl, Rbpms, Rbpms2, Rbsn, Rbx1, Rc3h1, Rc3h2, Rcan1, Rcan2, Rcan3, Rcbtb1, Rcbtb2, Rcc1, Rcc1l, Rcc2, Rccd1, Rce1, Rchy1, Rcl1, Rcn1, Rcn2, Rcn3, Rcor1, Rcor2,
Rcor3, Rcsd1, Rd3, Rd3l, Rdh1, Rdh10, Rdh11, Rdh12, Rdh13, Rdh14, Rdh16, Rdh16f1, Rdh16f2, Rdh5, Rdh7, Rdh9, Rdm1, Rdx, Rec114, Rec8, Reck, Recql, Recql4, Recql5, Reep1,
Reep2, Reep3, Reep4, Reep5, Reep6, Reg4, Rela, Relb, Relch, Rell1, Rell2, Reln, Relt, Rem2, Ren1, Renbp, Rep15, Repin1, Reps1, Reps2, Rer1, Rere, Rerg, Rergl, Resf1,
Resp18, Rest, Ret, Retnla, Retreg1, Retreg2, Retreg3, Retsat, Rev1, Rev3l, Rex1bd, Rexo1, Rexo2, Rexo4, Rexo5, Rfc1, Rfc2, Rfc3, Rfc4, Rfc5, Rfesd, Rffl, Rfk, Rflna, Rflnb,
Rfng, Rfpl4b, Rft1, Rftn1, Rftn2, Rfwd3, Rfx1, Rfx2, Rfx3, Rfx4, Rfx5, Rfx6, Rfx7, Rfx8, Rfxank, Rfxap, Rgcc, Rgl1, Rgl2, Rgl3, Rgma, Rgmb, Rgn, Rgp1, Rgs1,
Rgs10, Rgs11, Rgs12, Rgs13, Rgs14, Rgs16, Rgs17, Rgs18, Rgs19, Rgs2, Rgs20, Rgs21, Rgs22, Rgs3, Rgs4, Rgs6, Rgs7, Rgs7bp, Rgs8, Rgs9, Rgs9bp, Rgsl1, Rhag, Rhbdd1, Rhbdd2,
Rhbdd3, Rhbdf1, Rhbdf2, Rhbdl1, Rhbdl2, Rhbdl3, Rhbg, Rhcg, Rhd, Rheb, Rhebl1, Rhno1, Rho, Rhoa, Rhob, Rhobtb1, Rhobtb2, Rhobtb3, Rhoc, Rhod, Rhof, Rhog, Rhoh, Rhoj, Rhoq,
Rhot1, Rhot2, Rhou, Rhox10, Rhpn1, Rhpn2, Ribc1, Ribc2, Ric1, Ric3, Ric8a, Ric8b, Rictor, Rida, Rif1, Rigi, Rilp, Rilpl1, Rilpl2, Rimbp2, Rimkla, Rimklb, Rims1, Rims2, Rims3,
Rims4, Rin1, Rin2, Rin3, Ring1, Rinl, Rint1, Riok1, Riok2, Riok3, Riox1, Riox2, Ripk1, Ripk2, Ripk3, Ripk4, Ripor1, Ripor2, Ripor3, Ripply1, Ripply2, Ripply3, Rit1, Rita1, Rlf,
Rlim, Rln1, Rln3, Rmc1, Rmdn1, Rmdn2, Rmdn3, Rmi1, Rmi2, Rmnd1, Rmnd5a, Rmnd5b, Rmp64, Rnase10, Rnase12, Rnase2a, Rnase4, Rnase6, Rnase9, Rnaseh1, Rnaseh2a, Rnaseh2b, Rnaseh2c, Rnasek, Rnasel,
Rnaset2a, Rnaset2b, Rnd1, Rnd2, Rnd3, Rnf10, Rnf103, Rnf11, Rnf111, Rnf112, Rnf113a1, Rnf113a2, Rnf114, Rnf115, Rnf121, Rnf122, Rnf123, Rnf125, Rnf126, Rnf128, Rnf13, Rnf130, Rnf135, Rnf138, Rnf138rt1,
Rnf139, Rnf14, Rnf141, Rnf144a, Rnf144b, Rnf145, Rnf146, Rnf149, Rnf150, Rnf151, Rnf152, Rnf157, Rnf166, Rnf167, Rnf168, Rnf169, Rnf17, Rnf170, Rnf181, Rnf182, Rnf183, Rnf185, Rnf186, Rnf187, Rnf19a,
Rnf19b, Rnf2, Rnf20, Rnf207, Rnf208, Rnf212, Rnf213, Rnf214, Rnf215, Rnf216, Rnf217, Rnf220, Rnf225, Rnf227, Rnf24, Rnf25, Rnf26, Rnf31, Rnf32, Rnf34, Rnf38, Rnf39, Rnf4, Rnf40, Rnf41,
Rnf43, Rnf44, Rnf5, Rnf6, Rnf7, Rnf7l, Rnf8, Rnft1, Rnft2, Rngtt, Rnh1, Rnls, Rnmt, Rnpc3, Rnpep, Rnpepl1, Rnps1, Ro60, Robo1, Robo2, Robo3, Rock1, Rock2, Rogdi, Rom1,
Romo1, Ropn1, Ropn1l, Ror1, Ror2, Rora, Rorb, Rorc, Rp1, Rp1l1, Rp2, Rp9, Rpa1, Rpa3, Rpain, Rpap1, Rpap2, Rpap3, Rpe, Rpe65, Rpf1, Rpf2, Rpgr, Rpgrip1, Rpgrip1l,
Rph3a, Rph3al, Rpia, Rpl10, Rpl10a, Rpl11, Rpl12, Rpl13, Rpl13a, Rpl14, Rpl15, Rpl17, Rpl18, Rpl18a, Rpl19, Rpl21, Rpl22, Rpl22l1, Rpl23, Rpl23a, Rpl24, Rpl26, Rpl27, Rpl27a, Rpl27rt,
Rpl28, Rpl29, Rpl3, Rpl30, Rpl31, Rpl32, Rpl34, Rpl35, Rpl35a, Rpl36, Rpl36a, Rpl36a-ps1, Rpl37, Rpl37a, Rpl38, Rpl39, Rpl39l, Rpl4, Rpl41, Rpl5, Rpl6, Rpl7, Rpl7a, Rpl7l1, Rpl8,
Rpl9, Rpl9-ps1, Rpl9-ps6, Rplp0, Rplp1, Rplp2, Rpn1, Rpn2, Rpp14, Rpp21, Rpp25, Rpp25l, Rpp30, Rpp38, Rpp40, Rprd1a, Rprd1b, Rprd2, Rprm, Rprml, Rps10, Rps11, Rps12, Rps13, Rps14,
Rps15, Rps15a, Rps16, Rps17, Rps18, Rps18-ps6, Rps19, Rps19bp1, Rps2, Rps20, Rps21, Rps23, Rps23rg1, Rps24, Rps25, Rps26, Rps27, Rps27a, Rps27l, Rps28, Rps29, Rps3, Rps3a1, Rps4x, Rps5,
Rps6, Rps6ka1, Rps6ka2, Rps6ka3, Rps6ka4, Rps6ka5, Rps6ka6, Rps6kb1, Rps6kb2, Rps6kc1, Rps6kl1, Rps7, Rps8, Rps9, Rpsa, Rptn, Rptor, Rpusd1, Rpusd2, Rpusd3, Rpusd4, Rrad, Rraga, Rragb, Rragc,
Rragd, Rras, Rras2, Rrbp1, Rreb1, Rrh, Rrm1, Rrm2, Rrm2b, Rrn3, Rrp1, Rrp12, Rrp15, Rrp1b, Rrp36, Rrp7a, Rrp8, Rrp9, Rrs1, Rsad1, Rsad2, Rsbn1, Rsbn1l, Rsf1, Rskr,
Rsl1, Rsl1d1, Rsl24d1, Rsph1, Rsph10b, Rsph14, Rsph3a, Rsph3b, Rsph4a, Rsph6a, Rsph9, Rspo1, Rspo2, Rspo3, Rspo4, Rspry1, Rsrc1, Rsrc2, Rsrp1, Rsu1, Rtbdn, Rtca, Rtcb, Rtel1, Rtf1,
Rtf2, Rtkn, Rtkn2, Rtl5, Rtl6, Rtl8b, Rtl8c, Rtl9, Rtn1, Rtn2, Rtn3, Rtn4, Rtn4ip1, Rtn4r, Rtn4rl1, Rtn4rl2, Rtp1, Rtp3, Rtp4, Rtraf, Rttn, Rubcn, Rubcnl, Rufy1, Rufy2,
Rufy3, Rufy4, Rundc1, Rundc3a, Rundc3b, Runx1t1, Runx2, Runx3, Rusc1, Rusc2, Rusf1, Ruvbl1, Ruvbl2, Rwdd1, Rwdd2a, Rwdd2b, Rwdd3, Rwdd4a, Rxfp2, Rxfp3, Rxfp4, Rxra, Rxrb, Rxrg, Rxylt1,
Rybp, Ryk, Ryr1, Ryr2, Ryr3, S100a1, S100a10, S100a11, S100a13, S100a16, S100a2, S100a3, S100a4, S100a5, S100a6, S100a7a, S100a8, S100a9, S100pbp, S1pr1, S1pr2, S1pr3, S1pr5, Saa1, Saa2,
Saa3, Saa4, Saal1, Sac3d1, Sack1a, Sack1b, Sack1d, Sack1e, Sack1f, Sack1g, Sack1h, Sacm1l, Sacs, Sae1, Safb, Safb2, Sag, Sall2, Sall3, Sall4, Samd1, Samd10, Samd11, Samd12, Samd13,
Samd14, Samd15, Samd4, Samd5, Samd8, Samd9l, Samhd1, Samm50, Samsn1, Samtor, Sanbr, Sap25, Sap30, Sap30bp, Sap30l, Sapcd1, Sapcd2, Sar1a, Sar1b, Saraf, Sardh, Sarm1, Sarnp, Sars1, Sars2,
Sart1, Sart3, Sash1, Sash3, Sass6, Sat1, Sat2, Satb1, Satb2, Sav1, Saxo1, Saxo2, Saxo4, Saxo5, Saxo6, Saysd1, Sbds, Sbf1, Sbf2, Sbk1, Sbk2, Sbk3, Sbno1, Sbno2, Sbp,
Sbsn, Sbspon, Sc5d, Scaf1, Scaf11, Scaf4, Scaf8, Scai, Scamp1, Scamp2, Scamp3, Scamp4, Scamp5, Scand1, Scap, Scara3, Scara5, Scarb1, Scarb2, Scarf1, Scarf2, Sccpdh, Scd1, Scd2, Scd4,
Scel, Scfd1, Scfd2, Scg2, Scg3, Scg5, Scgb1a1, Scgb1c1, Scgb3a1, Scgn, Schip1, Scimp, Scin, Sclt1, Scly, Scmh1, Scml2, Scml4, Scn1a, Scn1b, Scn2a, Scn2b, Scn3a, Scn3b, Scn4a,
Scn4b, Scn5a, Scn8a, Scn9a, Scnm1, Scnn1a, Scnn1b, Scnn1g, Sco1, Sco2, Scp2, Scpep1, Scpppq1, Scrib, Scrn1, Scrn2, Scrn3, Scrt1, Scrt2, Sct, Sctr, Scube1, Scube2, Scube3, Scx,
Scyl1, Scyl2, Scyl3, Sdad1, Sdc1, Sdc2, Sdc3, Sdc4, Sdcbp, Sdcbp2, Sdccag8, Sde2, Sdf2, Sdf2l1, Sdf4, Sdha, Sdhaf2, Sdhaf3, Sdhaf4, Sdhb, Sdhc, Sdhd, Sdk1, Sdk2, Sdr16c5,
Sdr39u1, Sdr42e1, Sdr9c7, Sds, Sdsl, Sebox, Sec11a, Sec11c, Sec13, Sec14l1, Sec14l2, Sec14l4, Sec14l5, Sec16a, Sec16b, Sec22a, Sec22b, Sec22c, Sec23a, Sec23b, Sec23ip, Sec24a, Sec24b, Sec24c, Sec24d,
Sec31a, Sec31b, Sec61a1, Sec61a2, Sec61b, Sec61bl, Sec61g, Sec62, Sec63, Secisbp2, Secisbp2l, Sectm1a, Sectm1b, Seh1l, Sel1l, Sel1l2, Sel1l3, Selenbp1, Selenbp2, Selenof, Selenoh, Selenoi, Selenok, Selenom, Selenon,
Selenoo, Selenop, Selenos, Selenot, Selenov, Selenow, Sell, Selp, Selplg, Sem1, Sema3a, Sema3b, Sema3c, Sema3d, Sema3f, Sema3g, Sema4a, Sema4b, Sema4c, Sema4d, Sema4f, Sema4g, Sema5a, Sema5b, Sema6a,
Sema6b, Sema6c, Sema6d, Sema7a, Senp1, Senp2, Senp3, Senp5, Senp6, Senp7, Senp8, Sephs1, Sephs2, Sepsecs, Septin1, Septin10, Septin11, Septin12, Septin2, Septin3, Septin4, Septin5, Septin6, Septin7, Septin8,
Septin9, Serac1, Serbp1, Serf1, Serf2, Sergef, Serhl, Serinc1, Serinc2, Serinc3, Serinc4, Serinc5, Serp1, Serp2, Serpina10, Serpina1a, Serpina1b, Serpina1c, Serpina1d, Serpina3f, Serpina3g, Serpina3i, Serpina3k, Serpina3m, Serpina3n,
Serpina5, Serpina6, Serpina7, Serpinb10, Serpinb11, Serpinb12, Serpinb1a, Serpinb1b, Serpinb1c, Serpinb2, Serpinb6a, Serpinb6b, Serpinb6c, Serpinb7, Serpinb8, Serpinb9, Serpinb9b, Serpinc1, Serpind1, Serpine1, Serpine2, Serpine3, Serpinf1, Serpinf2, Serping1,
Serpinh1, Serpini1, Sertad1, Sertad2, Sertad3, Sertad4, Sertm1, Sesn1, Sesn2, Sesn3, Sestd1, Set, Setbp1, Setd1a, Setd1b, Setd2, Setd3, Setd5, Setd6, Setd7, Setdb2, Setmar, Setx, Sez6, Sez6l,
Sez6l2, Sf1, Sf3a1, Sf3a2, Sf3a3, Sf3b1, Sf3b2, Sf3b3, Sf3b4, Sf3b5, Sf3b6, Sfi1, Sfmbt1, Sfmbt2, Sfn, Sfpq, Sfr1, Sfrp1, Sfrp2, Sfrp4, Sfrp5, Sfswap, Sft2d1, Sft2d2, Sfta2,
Sftpc, Sfxn1, Sfxn2, Sfxn3, Sfxn4, Sfxn5, Sgca, Sgcb, Sgcd, Sgce, Sgcg, Sgcz, Sgf29, Sgip1, Sgk1, Sgk2, Sgk3, Sgms1, Sgms2, Sgo1, Sgo2, Sgo2b, Sgpl1, Sgpp1, Sgpp2,
Sgsh, Sgsm1, Sgsm2, Sgsm3, Sgta, Sgtb, Sh2b1, Sh2b2, Sh2b3, Sh2d1b1, Sh2d1b2, Sh2d2a, Sh2d3c, Sh2d4a, Sh2d4b, Sh2d5, Sh2d6, Sh2d7, Sh3bgr, Sh3bgrl, Sh3bgrl2, Sh3bgrl3, Sh3bp1, Sh3bp2, Sh3bp4,
Sh3bp5, Sh3bp5l, Sh3d19, Sh3gl1, Sh3gl2, Sh3gl3, Sh3glb1, Sh3glb2, Sh3kbp1, Sh3pxd2a, Sh3pxd2b, Sh3rf1, Sh3rf2, Sh3rf3, Sh3tc1, Sh3tc2, Sh3yl1, Shank1, Shank2, Shank3, Sharpin, Shb, Shbg, Shc1, Shc2,
Shc3, Shc4, Shcbp1, Shcbp1l, Shd, She, Shf, Shfl, Shisa2, Shisa3, Shisa4, Shisa5, Shisa6, Shisa7, Shisa8, Shisa9, Shisal1, Shisal2a, Shkbp1, Shld1, Shld2, Shmt1, Shmt2, Shoc1, Shoc2,
Shox2, Shpk, Shprh, Shq1, Shroom1, Shroom2, Shroom3, Shroom4, Shtn1, Siae, Siah1a, Siah1b, Siah2, Siah3, Sidt1, Sidt2, Sigirr, Siglec1, Siglec15, Siglec5, Siglece, Siglecg, Siglech, Sigmar1, Sik1,
Sik2, Sik3, Sike1, Sil1, Sim1, Sim2, Simc1, Sin3a, Sin3b, Sinhcaf, Sipa1, Sipa1l1, Sipa1l3, Sir2l1, Siral2, Sirpa, Sirpb1a, Sirpb1b, Sirpb1c, Sirpd, Sirt1, Sirt2, Sirt3, Sirt4, Sirt5,
Sirt6, Sirt7, Sit1, Siva1, Six1, Six2, Six3, Six4, Six5, Six6, Ska1, Ska2, Ska3, Skap1, Skap2, Ski, Skic2, Skic3, Skic8, Skida1, Skil, Skint6, Skint7, Skint8, Skor1,
Skor2, Skp1, Skp2, Sla, Sla2, Slain1, Slain2, Slamf1, Slamf6, Slamf7, Slamf8, Slamf9, Slbp, Slc10a1, Slc10a2, Slc10a3, Slc10a4, Slc10a4-ps, Slc10a5, Slc10a6, Slc10a7, Slc11a1, Slc11a2, Slc12a2, Slc12a3,
Slc12a4, Slc12a5, Slc12a6, Slc12a7, Slc12a8, Slc12a9, Slc13a1, Slc13a2, Slc13a3, Slc13a4, Slc13a5, Slc14a1, Slc15a1, Slc15a2, Slc15a3, Slc15a4, Slc15a5, Slc16a1, Slc16a10, Slc16a11, Slc16a12, Slc16a13, Slc16a14, Slc16a2, Slc16a3,
Slc16a4, Slc16a5, Slc16a6, Slc16a7, Slc16a8, Slc16a9, Slc17a1, Slc17a2, Slc17a3, Slc17a4, Slc17a5, Slc17a6, Slc17a7, Slc17a8, Slc17a9, Slc18a1, Slc18a2, Slc18a3, Slc18b1, Slc19a1, Slc19a2, Slc19a3, Slc1a1, Slc1a2, Slc1a3,
Slc1a4, Slc1a5, Slc1a6, Slc1a7, Slc20a1, Slc20a2, Slc22a1, Slc22a12, Slc22a13, Slc22a14, Slc22a15, Slc22a16, Slc22a17, Slc22a21, Slc22a22, Slc22a23, Slc22a26, Slc22a27, Slc22a28, Slc22a3, Slc22a30, Slc22a4, Slc22a5, Slc22a7, Slc23a1,
Slc23a2, Slc23a4, Slc24a2, Slc24a3, Slc24a4, Slc24a5, Slc25a1, Slc25a10, Slc25a11, Slc25a12, Slc25a13, Slc25a14, Slc25a15, Slc25a16, Slc25a17, Slc25a19, Slc25a2, Slc25a20, Slc25a21, Slc25a22, Slc25a23, Slc25a24, Slc25a25, Slc25a26, Slc25a27,
Slc25a28, Slc25a29, Slc25a3, Slc25a30, Slc25a31, Slc25a32, Slc25a33, Slc25a34, Slc25a35, Slc25a36, Slc25a38, Slc25a39, Slc25a4, Slc25a40, Slc25a42, Slc25a43, Slc25a44, Slc25a45, Slc25a46, Slc25a47, Slc25a48, Slc25a5, Slc25a51, Slc25a53, Slc26a1,
Slc26a11, Slc26a2, Slc26a3, Slc26a5, Slc26a6, Slc26a7, Slc26a8, Slc26a9, Slc27a1, Slc27a2, Slc27a3, Slc27a5, Slc27a6, Slc28a2, Slc28a2b, Slc28a3, Slc29a1, Slc29a2, Slc29a3, Slc29a4, Slc2a1, Slc2a10, Slc2a12, Slc2a13, Slc2a2,
Slc2a3, Slc2a4, Slc2a5, Slc2a6, Slc2a8, Slc2a9, Slc30a1, Slc30a10, Slc30a2, Slc30a3, Slc30a4, Slc30a5, Slc30a6, Slc30a7, Slc30a9, Slc31a1, Slc31a2, Slc33a1, Slc33a2, Slc34a2, Slc34a3, Slc35a1, Slc35a2, Slc35a3, Slc35a4,
Slc35a5, Slc35b1, Slc35b2, Slc35b3, Slc35b4, Slc35c1, Slc35d1, Slc35d2, Slc35d3, Slc35e1, Slc35e2, Slc35e3, Slc35e4, Slc35f1, Slc35f2, Slc35f3, Slc35f4, Slc35f5, Slc35f6, Slc35g1, Slc35g2, Slc35g3, Slc35h1, Slc36a1, Slc36a2,
Slc36a4, Slc37a1, Slc37a2, Slc37a3, Slc37a4, Slc38a1, Slc38a10, Slc38a11, Slc38a12, Slc38a2, Slc38a3, Slc38a4, Slc38a6, Slc38a7, Slc38a8, Slc38a9, Slc39a1, Slc39a10, Slc39a11, Slc39a13, Slc39a14, Slc39a2, Slc39a3, Slc39a4, Slc39a6,
Slc39a7, Slc39a8, Slc39a9, Slc3a1, Slc3a2, Slc40a1, Slc41a1, Slc41a2, Slc41a3, Slc43a1, Slc43a2, Slc43a3, Slc44a1, Slc44a2, Slc44a3, Slc44a4, Slc44a5, Slc45a1, Slc45a3, Slc45a4, Slc46a1, Slc46a3, Slc47a1, Slc47a2, Slc48a1,
Slc49a3, Slc49a4, Slc4a10, Slc4a11, Slc4a1ap, Slc4a2, Slc4a3, Slc4a4, Slc4a5, Slc4a7, Slc4a8, Slc50a1, Slc51a, Slc51b, Slc52a2, Slc52a3, Slc5a1, Slc5a10, Slc5a11, Slc5a3, Slc5a4a, Slc5a5, Slc5a6, Slc5a7, Slc5a8,
Slc5a9, Slc60a1, Slc60a2a, Slc60a2b, Slc60a2c, Slc61a1, Slc66a1, Slc66a2, Slc66a3, Slc67a1, Slc67a2, Slc68a1, Slc68a2, Slc6a11, Slc6a12, Slc6a13, Slc6a15, Slc6a16, Slc6a17, Slc6a19, Slc6a2, Slc6a20a, Slc6a21, Slc6a3, Slc6a4,
Slc6a5, Slc6a6, Slc6a7, Slc6a8, Slc6a9, Slc71a2, Slc72a1, Slc75a1, Slc7a1, Slc7a10, Slc7a11, Slc7a14, Slc7a15, Slc7a2, Slc7a3, Slc7a4, Slc7a5, Slc7a6, Slc7a6os, Slc7a7, Slc7a8, Slc7a9, Slc8a2, Slc8a3, Slc8b1,
Slc9a1, Slc9a2, Slc9a3, Slc9a4, Slc9a5, Slc9a6, Slc9a7, Slc9a8, Slc9a9, Slc9b1, Slc9b2, Slc9d1, Slco1a1, Slco1a4, Slco1a5, Slco1a6, Slco1a7, Slco1a8, Slco1b2, Slco2a1, Slco2b1, Slco3a1, Slco4a1, Slco4c1, Slco5a1,
Slco6c1, Slf1, Slf2, Slfn1, Slfn14, Slfn2, Slfn3, Slfn4, Slfn5, Slfn8, Slfn9, Slirp, Slit1, Slit2, Slit3, Slitrk1, Slitrk2, Slitrk3, Slitrk4, Slitrk5, Slitrk6, Slk, Slmap, Slpi, Sltm,
Slu7, Slx1b, Slx4, Slx4ip, Slx9, Smad1, Smad2, Smad3, Smad4, Smad5, Smad6, Smad7, Smad9, Smagp, Smap1, Smap2, Smarca4, Smarca5, Smarcad1, Smarcal1, Smarcb1, Smarcc1, Smarcc2, Smarcd1, Smarcd2,
Smarcd3, Smarce1, Smbd1, Smc1a, Smc1b, Smc2, Smc3, Smc4, Smc5, Smc6, Smchd1, Smco3, Smco4, Smcr8, Smdt1, Smg1, Smg5, Smg6, Smg7, Smg8, Smg9, Smim1, Smim10l1, Smim10l2a, Smim11
